Phenotype: motor neuron
Organism: Danio rerio
Source: ZFIN single-gene phenotypes, by affected structure or process
Aspect: zebrafish anatomy
An efferent neuron that passes from the central nervous system or a ganglion toward or to a muscle and conducts an impulse that causes movement.
Identifier: ZFA:0009052
Synonyms: motoneuron
Parent terms: is a efferent neuron
Child terms with annotated genes: cranial motor neuron (14); primary motor neuron (113); secondary motor neuron (34); spinal accessory motor neuron (3)

Genes whose perturbation gives this phenotype (143):
- spg11 (SPG11 vesicle trafficking associated, spatacsin): (axon disorganized) WT + MO1-spg11 ZDB-PUB-100420-31; (axon decreased length) WT + MO2-spg11 ZDB-PUB-100420-31; (axon disorganized) WT + MO2-spg11 ZDB-PUB-100420-31; 3 more
- vcp (valosin containing protein): (axon truncated) rw0Tg + MO2-vcp ZDB-PUB-120503-23; (axon branched) rw0Tg + MO2-vcp ZDB-PUB-120503-23; (axon branched) WT + MO2-vcp ZDB-PUB-120503-23; 1 more
- appb (amyloid beta precursor protein b): (cytoskeleton disorganized) WT + MO3-appb ZDB-PUB-120503-12; (axon decreased branchiness) rw0Tg + MO3-appb ZDB-PUB-120503-12
- zdhhc17 (zDHHC palmitoyltransferase 17): (axon decreased length) AB + MO1-zdhhc17 ZDB-PUB-150802-1; (axon truncated) AB + MO1-zdhhc17 ZDB-PUB-150802-1
- nhsl1b (NHS-like 1b): (mislocalised) nhsl1b<fh131/fh131>; rw0Tg (AB/TU) ZDB-PUB-130118-4
- fut8a (fucosyltransferase 8a (alpha (1,6) fucosyltransferase)): (disorganized) AB + MO1-fut8a ZDB-PUB-101115-20; (position) AB + MO1-fut8a ZDB-PUB-101115-20
- aars1 (alanyl-tRNA synthetase 1): (spatial pattern) TL + MO2-aars1 ZDB-PUB-180821-6
- emilin1a (elastin microfibril interfacer 1a): (axon decreased branchiness) AB + MO1-emilin1a ZDB-PUB-200125-12
- isl1a (ISL LIM homeobox 1a): (axon decreased amount) isl1a<rw436/rw436> ZDB-PUB-101201-20; (axon mislocalised posteriorly) AB + MO2-isl1a + MO3-isl1a ZDB-PUB-060508-15
- kif11 (kinesin family member 11): (decreased amount) kif11<hi3112aTg/hi3112aTg> ZDB-PUB-140224-32
- nkx2.2a (NK2 homeobox 2a): (mislocalised) vu17Tg; vu19Tg + MO4-nkx2.2a (AB) ZDB-PUB-080124-9; (axon defasciculated) vu17Tg; vu19Tg + MO4-nkx2.2a (AB) ZDB-PUB-080124-9; (axon decreased thickness) vu17Tg; vu19Tg + MO4-nkx2.2a (AB) ZDB-PUB-080124-9
- boc (BOC cell adhesion associated, oncogene regulated): (decreased amount) boc<co24/co24>; vu12Tg/vu12Tg ZDB-PUB-210601-15
- rgs4 (regulator of G protein signaling 4): (axon truncated) TU + MO4-rgs4 ZDB-PUB-121016-35
- slc33a1 (solute carrier family 33 member 1): (axon increased branchiness) WT + MO1-slc33a1 ZDB-PUB-141118-1; (axon decreased length) WT + MO1-slc33a1 ZDB-PUB-141118-1
- neflb (neurofilament light chain b): (neuron projection decreased length) ml2Tg + MO2-neflb ZDB-PUB-200521-4; (neuron projection disorganized) ml2Tg + MO2-neflb ZDB-PUB-200521-4; (neuron projection branchiness) ml2Tg + MO2-neflb ZDB-PUB-200521-4
- epas1b (endothelial PAS domain protein 1b): (decreased amount) WT + MO1-epas1b ZDB-PUB-160622-9
- chst11 (carbohydrate sulfotransferase 11): (axon truncated) WT + MO1-chst11 ZDB-PUB-090112-5; (axon misrouted) WT + MO1-chst11 ZDB-PUB-090112-5; (axon branchiness) WT + MO1-chst11 ZDB-PUB-090112-5
- dync1h1 (dynein, cytoplasmic 1, heavy chain 1): (myelination decreased process quality) dync1h1<hi3684Tg/hi3684Tg> ZDB-PUB-121205-37; (myelination arrested) dync1h1<hi3684Tg/hi3684Tg> ZDB-PUB-121205-37; (axon has extra parts of type myelinating Schwann cell) dync1h1<hi3684Tg/hi3684Tg> ZDB-PUB-121205-37
- glra4a (glycine receptor, alpha 4a): (decreased functionality) WT + MO1-glra4a ZDB-PUB-060616-43
- pnpla6 (patatin-like phospholipase domain containing 6): (decreased amount) TU + MO1-pnpla6 ZDB-PUB-121004-11; (axon branched) TU + MO1-pnpla6 ZDB-PUB-121004-11; (axon truncated) TU + MO1-pnpla6 ZDB-PUB-121004-11
- pgk1 (phosphoglycerate kinase 1): (neuron projection decreased size) ml2Tg + CRISPR1-pgk1 ZDB-PUB-190801-17; (neuron projection development process quality) ml2Tg + CRISPR1-pgk1 ZDB-PUB-190801-17
- sptlc3 (serine palmitoyltransferase, long chain base subunit 3): (axon guidance process quality) AB/EKW + MO1-sptlc3 ZDB-PUB-150811-4; (axon morphology) AB/EKW + MO1-sptlc3 ZDB-PUB-150811-4
- kif15 (kinesin family member 15): (axon extension increased rate) ml2Tg + MO1-kif15 ZDB-PUB-140925-5
- smn1: (axon branchiness) WT + MO1-smn1 ZDB-PUB-051012-2; (axon truncated) WT + MO1-smn1 ZDB-PUB-051012-2; (axon morphology) os26Tg + MO1-smn1 ZDB-PUB-140731-1; 52 more
- chata (choline O-acetyltransferase a): (axon decreased length) WT + MO2-chata ZDB-PUB-150908-8
- arl6ip1 (ARL6 interacting reticulophagy regulator 1): (axon branched) WT + MO1-arl6ip1 ZDB-PUB-140404-13
- gemin2 (gem nuclear organelle associated protein 2): (axon branchiness) WT + MO1-gemin2 ZDB-PUB-051012-2; (axon truncated) AB + MO2-gemin2 ZDB-PUB-071125-4; (axon truncated) WT + MO1-gemin2 ZDB-PUB-051012-2; 1 more
- bdnf (brain derived neurotrophic factor): (neuron projection truncated) rw0Tg + MO1-bdnf ZDB-PUB-190206-10
- plxna3 (plexin A3): (axon misrouted) plxna3<p13umal/p13umal> ZDB-PUB-150108-4; (axon increased branchiness) plxna3<p13umal/p13umal> ZDB-PUB-150108-4; (axon structure) WT + MO1-plxna3 ZDB-PUB-070513-8; 5 more
- ccdc80l1 (coiled-coil domain containing 80 like 1): (axon disoriented) WT + MO1-ccdc80l1 ZDB-PUB-120306-12; (axon increased branchiness) WT + MO1-ccdc80l1 ZDB-PUB-120306-12
- chchd10 (coiled-coil-helix-coiled-coil-helix domain containing 10): (axon decreased length) WT + MO1-chchd10 ZDB-PUB-180110-9; (axon decreased length) WT + MO2-chchd10 ZDB-PUB-180110-9
- ncam1b (neural cell adhesion molecule 1b): (axon increased branchiness) WT + MO1-ncam1b ZDB-PUB-110907-37
- borcs8 (BLOC-1 related complex subunit 8): (presynaptic active zone physical object quality) AB/TL + CRISPR1-borcs8 + CRISPR2-borcs8 + CRISPR3-borcs8 ZDB-PUB-231222-5; (axon decreased branchiness) AB/TL + CRISPR1-borcs8 + CRISPR2-borcs8 + CRISPR3-borcs8 ZDB-PUB-231222-5; (axon decreased length) AB/TL + CRISPR1-borcs8 + CRISPR2-borcs8 + CRISPR3-borcs8 ZDB-PUB-231222-5
- gfpt1 (glutamine--fructose-6-phosphate transaminase 1): (axon branched) WT + MO1-gfpt1 ZDB-PUB-110214-35
- hdac1 (histone deacetylase 1): (mislocalised) WT + MO1-hdac1 ZDB-PUB-070827-25; (mislocalised) hdac1<b382/b382> ZDB-PUB-070827-25
- clns1a (chloride nucleotide-sensitive channel 1A): (axon branchiness) WT + MO1-clns1a ZDB-PUB-051012-2; (axon truncated) WT + MO1-clns1a ZDB-PUB-051012-2
- nos1 (nitric oxide synthase 1 (neuronal)): (decreased amount) WT + MO1-nos1 ZDB-PUB-101222-37; (axon collateral increased amount) WT + MO1-nos1 ZDB-PUB-101222-37
- nup50 (nucleoporin 50): (axon decreased distribution) ml2Tg + MO1-nup50 (AB) ZDB-PUB-230122-8; (axon spatial pattern) ml2Tg + MO1-nup50 (AB) ZDB-PUB-230122-8; (axon decreased length) ml2Tg + MO1-nup50 (AB) ZDB-PUB-230122-8; 1 more
- tppp2 (tubulin polymerization-promoting protein family member 2): (axon decreased length) WT + MO1-tppp2 ZDB-PUB-140429-6
- smad3a (SMAD family member 3a): (decreased amount) ml2Tg + MO1-smad3a ZDB-PUB-141007-1
- phox2bb (paired like homeobox 2Bb): (axonal spine increased amount) nig2Tg + MO3-phox2bb ZDB-PUB-210529-12; (axon morphology) nig2Tg + MO3-phox2bb ZDB-PUB-210529-12
- aclya (ATP citrate lyase a): (neuronal cell body mislocalised) ns10Tg + MO1-aclya ZDB-PUB-150908-8; (axon decreased length) WT + MO1-aclya ZDB-PUB-150908-8
- znf488 (zinc finger protein 488): (decreased amount) znf488<co49/co49>; vu12Tg ZDB-PUB-200719-15; (decreased amount) znf488<co49/co49> ZDB-PUB-200719-15; (increased amount) znf488<co49/co49>; vu12Tg ZDB-PUB-200719-15
- elp3 (elongator acetyltransferase complex subunit 3): (axon decreased length) WT + MO2-elp3 ZDB-PUB-081114-8; (axon branched) WT + MO2-elp3 ZDB-PUB-081114-8; (axon decreased length) AB + MO1-elp3 ZDB-PUB-180208-15; 2 more
- wfs1a (Wolfram syndrome 1a (wolframin)): (increased length) wfs1a<sa11465/sa11465> (AB) ZDB-PUB-220325-13
- col6a4b: (axon increased branchiness) WT + MO1-col6a4b ZDB-PUB-150913-3
- scn1bb (sodium channel, voltage-gated, type I, beta b): (axon branchiness) ml2Tg + MO1-scn1bb ZDB-PUB-081121-25
- chodl (chondrolectin): (axon decreased length) ml2Tg + MO3-chodl ZDB-PUB-120330-1; (axon truncated) chodl<ue105/ue105>; ml2Tg ZDB-PUB-191031-13; (axon decreased branchiness) ml2Tg + MO3-chodl ZDB-PUB-120330-1; 1 more
- wnt1 (wingless-type MMTV integration site family, member 1): (decreased amount) WT + MO1-wnt1 ZDB-PUB-050125-4
- syt2b (synaptotagmin IIb): (axon terminus physical object quality) WT + MO1-syt2b ZDB-PUB-100726-11
- ccndx (cyclin Dx): (decreased amount) rw0Tg + MO1-ccndx ZDB-PUB-160622-9; (decreased amount) WT + MO1-ccndx ZDB-PUB-160622-9
- mir124-1 (microRNA 124-1): (axonogenesis disrupted) rw0Tg + MO1-mir124-1 ZDB-PUB-150711-3
- rnf121 (ring finger protein 121): (action potential) rnf121<tm342/tm342> ZDB-PUB-150219-4
- zfyve26 (zinc finger, FYVE domain containing 26): (axon branchiness) zf532Tg + MO2-zfyve26 ZDB-PUB-120718-41; (axon branchiness) zf532Tg + MO1-zfyve26 ZDB-PUB-120718-41; (axon truncated) zf532Tg + MO1-zfyve26 ZDB-PUB-120718-41; 1 more
- rbm7 (RNA binding motif protein 7): (axon truncated) rw0Tg + MO1-rbm7 ZDB-PUB-160520-7; (axon branchiness) rw0Tg + MO1-rbm7 ZDB-PUB-160520-7
- slc6a7 (solute carrier family 6 member 7): (organization quality) nig2Tg + MO1-slc6a7 ZDB-PUB-220726-27; (cell body decreased amount) nig2Tg + MO1-slc6a7 ZDB-PUB-220726-27; (spatial pattern) nig2Tg + MO1-slc6a7 ZDB-PUB-220726-27
- als2b (alsin Rho guanine nucleotide exchange factor ALS2 b): (neuron projection morphology) WT + MO1-als2b ZDB-PUB-080622-17; (axon mislocalised) os26Tg + MO1-als2b ZDB-PUB-121019-23; (neuron projection decreased amount) WT + MO1-als2b ZDB-PUB-080622-17
- zgc:100846 (zgc:100846): (axon increased branchiness) ml2Tg + MO2-zgc:100846 ZDB-PUB-220815-1; (axon decreased length) TU + MO4-zgc:100846 ZDB-PUB-180310-13; (axon branchiness) AB + MO1-zgc:100846 ZDB-PUB-130708-33; 4 more
- washc5 (WASH complex subunit 5): (absent) WT + MO2-washc5 ZDB-PUB-100929-15; (axon decreased length) WT + MO1-washc5 ZDB-PUB-061227-37; (axon branched) WT + MO1-washc5 ZDB-PUB-061227-37
- magoh (mago homolog, exon junction complex subunit): (axon decreased length) magoh<oz37/oz37> ZDB-PUB-200606-31
- nsd2 (nuclear receptor binding SET domain protein 2): (decreased amount) nsd2<zf2077/zf2077>; zf2076Tg ZDB-PUB-170628-1; (truncated) rw0Tg + MO1-nsd2 ZDB-PUB-101018-30; (decreased amount) nsd2<zf2078/zf2078>; zf2076Tg ZDB-PUB-170628-1; 2 more
- ache (acetylcholinesterase (Yt blood group)): (axon decreased thickness) ache<sb55/sb55> ZDB-PUB-020107-3; (axon decreased size) ache<sb55/sb55> ZDB-PUB-020107-3
- glra2 (glycine receptor, alpha 2): (axon increased branchiness) WT + MO2-glra2 ZDB-PUB-150916-6
- ppp1r12a (protein phosphatase 1, regulatory subunit 12A): (axon guidance process quality) ppp1r12a<p82emcf/p82emcf> ZDB-PUB-161118-2; (membrane decreased amount) ppp1r12a<p82emcf/p82emcf>; p187Tg ZDB-PUB-161118-2; (bleb assembly increased occurrence) ppp1r12a<p82emcf/p82emcf>; p188Tg ZDB-PUB-161118-2
- katna1 (katanin catalytic subunit A1): (axon decreased length) WT + MO2-katna1 + MO4-tp53 ZDB-PUB-100929-7; (axon decreased length) WT + MO1-katna1 ZDB-PUB-100929-7
- sfpq (splicing factor proline/glutamine-rich): (axon decreased amount) sfpq<kg41/kg41>; ml2Tg ZDB-PUB-170411-8; (axonogenesis disrupted) sfpq<kg41/kg41>; ml2Tg ZDB-PUB-170411-8
- col6a4a (collagen, type VI, alpha 4a): (axon decreased length) WT + MO1-col6a4a ZDB-PUB-150913-3
- nrp1a (neuropilin 1a): (axon truncated) WT + MO2-nrp1a ZDB-PUB-160510-13; (axon branchiness) WT + MO2-nrp1a ZDB-PUB-160510-13
- snrnp70 (small nuclear ribonucleoprotein 70 (U1)): (axon truncated) ml2Tg + MO1-snrnp70 ZDB-PUB-150305-5
- supt5h (SPT5 homolog, DSIF elongation factor subunit): (quality) supt5h<fh20> ZDB-PUB-060503-2
- ascc1 (activating signal cointegrator 1 complex subunit 1): (neuromuscular junction disorganized) WT + MO2-ascc1 ZDB-PUB-160301-4; (axon morphology) WT + MO2-ascc1 ZDB-PUB-160301-4; (fragile) WT + MO1-ascc1 ZDB-PUB-160301-4; 9 more
- fabp4a (fatty acid binding protein 4a): (axon morphology) AB/EKW + MO1-fabp4a ZDB-PUB-150811-4; (axon guidance process quality) AB/EKW + MO1-fabp4a ZDB-PUB-150811-4
- exosc3 (exosome component 3): (axon truncated) rw0Tg + MO1-exosc3 ZDB-PUB-160520-7; (axon branchiness) rw0Tg + MO1-exosc3 ZDB-PUB-160520-7
- clp1 (cleavage factor polyribonucleotide kinase subunit 1): (broken) clp1<amc1/amc1> ZDB-PUB-140513-86; (morphology) clp1<amc1/amc1> ZDB-PUB-140513-86
- exosc9 (exosome component 9): (malformed) rw0Tg + CRISPR2-exosc9 ZDB-PUB-180508-10; (malformed) rw0Tg + MO1-exosc9 ZDB-PUB-180508-10; (axon decreased branchiness) exosc9<cu202/cu202> ZDB-PUB-200613-4
- elf3 (E74 like ETS transcription factor 3): (axon decreased length) AB + MO1-elf3 ZDB-PUB-221118-3; (axon fragmented) AB + MO1-elf3 ZDB-PUB-221118-3; (axon fragmented) AB + MO2-elf3 ZDB-PUB-221118-3; 3 more
- erbb4a (erb-b2 receptor tyrosine kinase 4a): (axon decreased length) WT + MO3-erbb4a ZDB-PUB-181127-40
- auts2a (activator of transcription and developmental regulator AUTS2 a): (axon increased branchiness) WT + MO1-auts2a ZDB-PUB-130201-20; (neuron projection decreased size) ml2Tg + MO1-auts2a ZDB-PUB-130201-20; (neuron projection perpendicular to spinal cord) ml2Tg + MO1-auts2a ZDB-PUB-130201-20
- zc4h2 (zinc finger, C4H2 domain containing): (neuromuscular junction disorganized) WT + MO1-zc4h2 ZDB-PUB-130603-5
- grna (granulin a): (axon decreased length) AB + MO2-grna ZDB-PUB-101027-30; (axon decreased length) WT + MO2-grna ZDB-PUB-130703-30; (axon decreased length) AB + MO1-grna ZDB-PUB-101027-30
- fmr1 (fragile X messenger ribonucleoprotein 1): (synapse assembly increased occurrence) fmr1<hu2787/hu2787> ZDB-PUB-151205-1; (collateral sprouting increased occurrence) fmr1<hu2787/hu2787> ZDB-PUB-151205-1
- fars2 (phenylalanyl-tRNA synthetase 2, mitochondrial): (axon decreased length) AB + MO2-fars2 ZDB-PUB-220708-3; (axon decreased length) AB + MO1-fars2 ZDB-PUB-220708-3
- tenm4 (teneurin transmembrane protein 4): (axon branchiness) WT + MO1-tenm4 ZDB-PUB-150719-3; (axon morphology) WT + MO1-tenm4 ZDB-PUB-150719-3
- capn1a (calpain 1, (mu/I) large subunit a): (axon disorganized) AB/TU + MO1-capn1a ZDB-PUB-160507-4
- usp8 (ubiquitin specific peptidase 8): (axon branched) WT + MO1-usp8 ZDB-PUB-140404-13
- hif1ab (hypoxia inducible factor 1 subunit alpha b): (axon truncated) js12Tg + MO3-hif1ab ZDB-PUB-151219-3; (axon guidance decreased process quality) js12Tg + MO3-hif1ab ZDB-PUB-151219-3
- med13b (mediator complex subunit 13b): (increased amount) AB + MO2-med13b ZDB-PUB-140820-1
- tuba8l2 (tubulin, alpha 8 like 2): (axon decreased length) AB + MO1-tuba8l2 ZDB-PUB-240311-8
- pgap3 (post-GPI attachment to proteins phospholipase 3): (axon decreased length) vu19Tg + MO1-pgap3 ZDB-PUB-200731-13
- sqstm1 (sequestosome 1): (axon decreased branchiness) WT + MO3-sqstm1 ZDB-PUB-141121-2; (axon decreased length) WT + MO4-sqstm1 ZDB-PUB-141121-2; (axon decreased length) WT + MO3-sqstm1 ZDB-PUB-141121-2
- sox10 (SRY-box transcription factor 10): (axon defasciculated) sox10<m241/m241>; vu17Tg (AB) ZDB-PUB-080124-9; (axon structure) sox10<m241/m241>; vu17Tg (AB) ZDB-PUB-080124-9; (axon defasciculated) sox10<tw11/tw11>; vu17Tg (AB) ZDB-PUB-080124-9; 1 more
- met (MET proto-oncogene, receptor tyrosine kinase): (axon decreased length) WT + MO1-met + MO2-met ZDB-PUB-080801-12
- fbxo5 (F-box protein 5): (decreased amount) fbxo5<x1/x1> ZDB-PUB-130514-1
- grnb (granulin b): (axon decreased length) AB + MO2-grnb ZDB-PUB-101027-30; (axon decreased length) AB + MO1-grnb ZDB-PUB-101027-30
- tbk1 (TANK-binding kinase 1): (decreased amount) ml2Tg; nkuasrfp1aTg + MO1-tbk1 (AB) ZDB-PUB-250313-33; (axon decreased length) ml2Tg; nkuasrfp1aTg + MO1-tbk1 (AB) ZDB-PUB-250313-33
- exosc8 (exosome component 8): (axon decreased branchiness) exosc8<cu201/cu201> ZDB-PUB-200613-4; (axon truncated) rw0Tg + MO2-exosc8 ZDB-PUB-160520-7; (axon branchiness) rw0Tg + MO2-exosc8 ZDB-PUB-160520-7
- optn (optineurin): (axon increased branchiness) TU + MO1-optn ZDB-PUB-121205-54; (axon decreased length) TU + MO1-optn ZDB-PUB-121205-54; (axon decreased length) TU + MO2-optn ZDB-PUB-121205-54; 1 more
- ubap1 (ubiquitin associated protein 1): (axon decreased length) ml2Tg + MO2-ubap1 ZDB-PUB-190617-5; (axon decreased length) ml2Tg + MO3-ubap1 ZDB-PUB-190617-5
- gle1 (GLE1 RNA export mediator): (axon disorganized) vu504Tg + MO1-gle1 + MO2-gle1 ZDB-PUB-120227-8; (axon disorganized) gle1<hi4161aTg/hi4161aTg>; ml2Tg ZDB-PUB-120227-8; (branchiness) vu504Tg + MO1-gle1 + MO2-gle1 ZDB-PUB-141026-3; 1 more
- st8sia3 (ST8 alpha-N-acetyl-neuraminide alpha-2,8-sialyltransferase 3): (defasciculated) WT + MO1-st8sia3 ZDB-PUB-080227-20; (spatial pattern) WT + MO1-st8sia3 ZDB-PUB-080227-20
- slc25a46 (solute carrier family 25 member 46): (axon morphology) rk22Tg + CRISPR1-slc25a46 + CRISPR2-slc25a46 + CRISPR3-slc25a46 + CRISPR4-slc25a46 + CRISPR5-slc25a46 ZDB-PUB-200403-173; (mitochondrion spatial pattern) WT + MO1-slc25a46 ZDB-PUB-150715-10; (mitochondrion aggregated) WT + MO1-slc25a46 ZDB-PUB-150715-10; 2 more
- kars1 (lysyl-tRNA synthetase 1): (axon terminus decreased branchiness) kars1<omf1/omf1> (NHGRI-1) ZDB-PUB-210629-14; (neuron projection decreased size) kars1<omf1/omf1> (NHGRI-1) ZDB-PUB-210629-14
- tncb (tenascin Cb): (axon increased branchiness) WT + MO2-tncb ZDB-PUB-050825-1; (axon truncated) WT + MO2-tncb ZDB-PUB-050825-1; (axon truncated) WT + MO1-tncb ZDB-PUB-050825-1; 3 more
- fus (FUS DNA/RNA binding protein): (axon decreased length) fus<sa15506/sa15506> ZDB-PUB-200508-10; (neuromuscular junction fragmented) fus<sa15506/sa15506> ZDB-PUB-200508-10; (presynapse organization quality) fus<sa15506/sa15506> ZDB-PUB-200508-10; 2 more
- trip4 (thyroid hormone receptor interactor 4): (neuromuscular junction disorganized) WT + MO1-trip4 ZDB-PUB-160301-4; (neuromuscular junction disorganized) WT + MO2-trip4 ZDB-PUB-160301-4; (neuromuscular junction decreased amount) WT + MO2-trip4 ZDB-PUB-160301-4; 9 more
- sptan1 (spectrin alpha, non-erythrocytic 1): (myelination decreased process quality) sptan1<st60/st60> ZDB-PUB-110518-38
- syt7b (synaptotagmin VIIb): (axon terminus physical object quality) WT + MO1-syt7b ZDB-PUB-100726-11
- tardbpb (TAR DNA binding protein b): (axon decreased length) WT + MO1-tardbpb ZDB-PUB-110811-33
- cdk10 (cyclin dependent kinase 10): (axon decreased amount) WT + MO1-cdk10 + MO4-tp53 ZDB-PUB-130816-36
- etv5b (ETS variant transcription factor 5b): (axon truncated) WT + MO2-etv5b ZDB-PUB-160610-12; (axon branchiness) WT + MO2-etv5b ZDB-PUB-160610-12; (axon morphology) WT + MO2-etv5b ZDB-PUB-160610-12
- nptx2a (neuronal pentraxin 2a): (synapse assembly decreased process quality) nptx2a<biu6/biu6> ZDB-PUB-141204-10
- gdf6a (growth differentiation factor 6a): (neuromuscular junction increased volume) gdf6a<s327/s327> ZDB-PUB-140513-438; (neuromuscular junction physical object quality) gdf6a<s327/s327> ZDB-PUB-140513-438
- wfs1b (Wolfram syndrome 1b (wolframin)): (increased length) wfs1b<sa16422/sa16422> (AB) ZDB-PUB-220325-13
- lpin1a (lipin 1a): (axon decreased distance motor neuron axon) AB + MO2-lpin1a ZDB-PUB-210120-2
- aff3 (ALF transcription elongation factor 3): (disorganized) AB + CRISPR1-aff3 + CRISPR2-aff3 ZDB-PUB-240530-11
- disp1 (dispatched RND transporter family member 1): (decreased amount) disp1<tf18b/tf18b> ZDB-PUB-970210-11
- celsr3 (cadherin, EGF LAG seven-pass G-type receptor 3): (spatial pattern) sb2Tg + CRISPR1-celsr3 + CRISPR2-celsr3 + CRISPR3-celsr3 + CRISPR4-celsr3 + CRISPR5-celsr3 + CRISPR6-celsr3 (AB/TL) ZDB-PUB-240303-6; (spatial pattern) sb2Tg + MO5-celsr3 (AB/TL) ZDB-PUB-240303-6; (spatial pattern) sb2Tg + MO4-celsr3 (AB/TL) ZDB-PUB-240303-6; 3 more
- olig2 (oligodendrocyte lineage transcription factor 2): (lacks parts or has fewer parts of type motor neuron axon) y1Tg/+ + MO1-olig2 ZDB-PUB-110811-31
- hars (histidyl-tRNA synthetase): (axon branchiness) sb2Tg; zf3031Tg + MO1-hars ZDB-PUB-190528-33
- vapb (VAMP (vesicle-associated membrane protein)-associated protein B and C): (axon morphology) WT + MO1-vapb ZDB-PUB-130312-29
- erbb3b (erb-b2 receptor tyrosine kinase 3b): (has fewer parts of type myelinating Schwann cell) erbb3b<st48/st48>; vu17Tg; vu234Tg ZDB-PUB-170409-4
- tmem41b (transmembrane protein 41B): (axon mislocalised) os26Tg + MO1-tmem41b ZDB-PUB-121019-23
- pls3 (plastin 3 (T isoform)): (growth cone increased size) os26Tg + MO2-pls3 ZDB-PUB-120416-5; (axon branchiness) os26Tg + MO2-pls3 ZDB-PUB-120416-5
- chd7 (chromodomain helicase DNA binding protein 7): (decreased amount) TU + MO8-chd7 ZDB-PUB-160716-5
- rapgef1a (Rap guanine nucleotide exchange factor (GEF) 1a): (axon decreased length) ml2Tg + MO2-rapgef1a ZDB-PUB-210410-8; (axon morphology) ml2Tg + MO2-rapgef1a ZDB-PUB-210410-8; (axon morphology) ml2Tg + MO1-rapgef1a ZDB-PUB-210410-8; 3 more
- lrsam1 (leucine rich repeat and sterile alpha motif containing 1): (disorganized) TL + MO2-lrsam1 ZDB-PUB-111027-44; (disorganized) TL + MO1-lrsam1 ZDB-PUB-111027-44
- snap29 (synaptosome associated protein 29): (neuron projection increased amount) rw0Tg + MO1-snap29 ZDB-PUB-190206-10; (neuron projection branchiness) snap29<sa13359/sa13359>; rw0Tg ZDB-PUB-190206-10
- etfdh (electron transfer flavoprotein dehydrogenase): (axon terminus decreased amount) etfdh<p6di/p6di> ZDB-PUB-091221-31; (axon unbranched) etfdh<p6di/p6di> ZDB-PUB-091221-31; (mitochondrion mislocalised) etfdh<p6di/p6di> ZDB-PUB-091221-31
- grk3 (G protein-coupled receptor kinase 3): (absent) grk3<i283/i283> ZDB-PUB-160427-5
- tfg (trafficking from ER to golgi regulator): (axon decreased length) ml2Tg + MO1-tfg ZDB-PUB-220824-1; (axon decreased distribution) ml2Tg + MO2-tfg ZDB-PUB-220824-1; (axon decreased length) ml2Tg + MO2-tfg ZDB-PUB-220824-1; 1 more
- vwa1 (von Willebrand factor A domain containing 1): (axon decreased length) vu19Tg + CRISPR5-vwa1 + CRISPR6-vwa1 ZDB-PUB-210210-6; (axon decreased length) vu19Tg + MO2-vwa1 ZDB-PUB-210210-6
- mfn2 (mitofusin 2): (axon absent) WT + MO1-mfn2 ZDB-PUB-101027-4; (axon truncated) WT + MO1-mfn2 ZDB-PUB-101027-4; (axon branchiness) WT + MO1-mfn2 ZDB-PUB-101027-4; 1 more
- cacna1ab (calcium voltage-gated channel subunit alpha1 Ab): (activation quality) cacna1ab<tm154/tm154> ZDB-PUB-120412-3
- spast (spastin): (axon decreased length) WT + MO2-spast + MO4-tp53 ZDB-PUB-100929-7; (axon decreased length) WT + MO1-spast ZDB-PUB-100929-7; (axon microtubule bundle decreased diameter) WT + MO3-spast ZDB-PUB-160109-6
- elavl4 (ELAV like RNA binding protein 4): (dendrite decreased length) elavl4<os55/os55> (AB/TL) ZDB-PUB-171025-5; (axon decreased branchiness) elavl4<os55/os55> (AB/TL) ZDB-PUB-171025-5; (axon increased branchiness) elavl4<os55/os55> (AB/TL) ZDB-PUB-171025-5; 2 more
- uba1 (ubiquitin-like modifier activating enzyme 1): (collateral sprouting process quality) ml2Tg + MO1-uba1 (EKW, TL) ZDB-PUB-140513-428; (axon branchiness) ml2Tg + MO1-uba1 (EKW, TL) ZDB-PUB-140513-428
- amfra (autocrine motility factor receptor a): (axon decreased branchiness) amfra<re31/re31> ZDB-PUB-230430-37
- pmm2 (phosphomannomutase 2): (postsynaptic density immature) pmm2<sa10150/sa10150> ZDB-PUB-211117-6
- rbm8a (RNA binding motif protein 8A): (axon decreased length) rbm8a<oz36/oz36> ZDB-PUB-200606-31
- atcaya (ATCAY kinesin light chain interacting caytaxin a): (axon decreased length) WT + MO2-atcaya ZDB-PUB-150908-8; (neuronal cell body mislocalised) ns10Tg + MO2-atcaya ZDB-PUB-150908-8; (axon decreased length) WT + MO1-atcaya ZDB-PUB-150908-8; 1 more
- ap4s1 (adaptor related protein complex 4 subunit sigma 1): (axon decreased distribution) ap4s1<zf3882/zf3882> (AB) ZDB-PUB-231002-178; (axon decreased length) ap4s1<zf3882/zf3882> (AB) ZDB-PUB-231002-178; (axonogenesis disrupted) AB + MO2-ap4s1 ZDB-PUB-200403-194; 1 more
- hsd17b4 (hydroxysteroid 17-beta dehydrogenase 4): (axonogenesis disrupted) ck1Tg + MO1-hsd17b4 ZDB-PUB-160812-13; (axon development disrupted) ck1Tg + MO1-hsd17b4 ZDB-PUB-160812-13
- col6a2 (collagen, type VI, alpha 2): (axon decreased length) WT + MO1-col6a2 ZDB-PUB-150913-3

Further genes annotated to more specific terms (115):
- tbx6 (T-box transcription factor 6)
- pld1a (phospholipase D1a)
- plod3 (procollagen-lysine, 2-oxoglutarate 5-dioxygenase 3)
- tot
- insm1a (INSM transcriptional repressor 1a)
- nkx6-1 (NK6 homeobox 1)
- tbc1d23 (TBC1 domain family, member 23)
- l1camb (L1 cell adhesion molecule, paralog b)
- cox5ab (cytochrome c oxidase subunit 5Ab)
- notch1a (notch receptor 1a)
- dre-mir-22a (microRNA 22a)
- fignl1 (fidgetin like 1)
- ntn1a (netrin 1a)
- cdkl5 (cyclin dependent kinase like 5)
- wnt11 (wingless-type MMTV integration site family, member 11)
- scn8aa (sodium channel, voltage gated, type VIII, alpha subunit a)
- snx27b (sorting nexin 27b)
- gli1 (GLI family zinc finger 1)
- rnf213a (ring finger protein 213a)
- mnx2b
- col15a1a (collagen, type XV, alpha 1a)
- sema4c (sema domain, immunoglobulin domain (Ig), transmembrane domain (TM) and short cytoplasmic domain, (semaphorin) 4C)
- mgat1b (alpha-1,3-mannosyl-glycoprotein 2-beta-N-acetylglucosaminyltransferase b)
- dpysl2b (dihydropyrimidinase like 2b)
- syn2b (synapsin IIb)
- nipa1 (NIPA magnesium transporter 1)
- sema5a (sema domain, seven thrombospondin repeats (type 1 and type 1-like), transmembrane domain (TM) and short cytoplasmic domain, (semaphorin) 5A)
- col19a1 (collagen, type XIX, alpha 1)
- gli2b (GLI family zinc finger 2b)
- rab11bb (RAB11B, member RAS oncogene family, b)
- igf1rb (insulin like growth factor 1b receptor)
- disc1 (DISC1 scaffold protein)
- hmgn1b (high mobility group nucleosome binding domain 1b)
- rapsn (receptor-associated protein of the synapse, 43kD)
- stk11 (serine/threonine kinase 11)
- prdm1a (PR domain containing 1a, with ZNF domain)
- foxc1a (forkhead box C1a)
- chp1 (calcineurin like EF-hand protein 1)
- lepr (leptin receptor)
- las1l (LAS1 like ribosome biogenesis factor)
- dctn1a (dynactin subunit 1a)
- noto (notochord homeobox)
- col15a1b (collagen, type XV, alpha 1b)
- lepa (leptin a)
- nop56 (NOP56 ribonucleoprotein homolog)
- loxa (lysyl oxidase a)
- notum2 (notum pectinacetylesterase 2)
- atl1 (atlastin GTPase 1)
- dnm1a (dynamin 1a)
- nrxn2a (neurexin 2a)
- foxh1 (forkhead box H1)
- snx27a (sorting nexin 27a)
- ncaldb (neurocalcin delta b)
- neo1a (neogenin 1a)
- nexmifa (neurite extension and migration factor a)
- smo (smoothened, frizzled class receptor)
- sema6ca (sema domain, transmembrane domain (TM), and cytoplasmic domain, (semaphorin) 6Ca)
- dla (deltaA)
- usp48 (ubiquitin specific peptidase 48)
- epb41l3a (erythrocyte membrane protein band 4.1 like 3a)
- sox2 (SRY-box transcription factor 2)
- lamc3 (laminin subunit gamma 3)
- glrx2 (glutaredoxin 2)
- dusp26 (dual specificity phosphatase 26)
- gli2a (GLI family zinc finger 2a)
- tbx20 (T-box transcription factor 20)
- pcdh18b (protocadherin 18b)
- mib1 (MIB E3 ubiquitin protein ligase 1)
- sdc4 (syndecan 4)
- snap25a (synaptosome associated protein 25a)
- dre-mir-26b (microRNA 26b)
- zfyve27 (zinc finger, FYVE domain containing 27)
- inab (internexin neuronal intermediate filament protein, alpha b)
- scgn (secretagogin, EF-hand calcium binding protein)
- isl2a (ISL LIM homeobox 2a)
- pitpnaa (phosphatidylinositol transfer protein, alpha a)
- agrn (agrin)
- musk (muscle, skeletal, receptor tyrosine kinase)
- tal1 (T-cell acute lymphocytic leukemia 1)
- tpcn2 (two pore segment channel 2)
- slc1a2b (solute carrier family 1 member 2b)
- mir206-2 (microRNA 206-2)
- psenen (presenilin enhancer, gamma-secretase subunit)
- gata3 (GATA binding protein 3)
- kif1b (kinesin family member 1B)
- sema3e (sema domain, immunoglobulin domain (Ig), short basic domain, secreted, (semaphorin) 3E)
- mecp2 (methyl CpG binding protein 2)
- racgap1 (Rac GTPase activating protein 1)
- cox5aa (cytochrome c oxidase subunit 5Aa)
- surf1 (SURF1 cytochrome c oxidase assembly factor)
- cdh2 (cadherin 2, type 1, N-cadherin (neuronal))
- dctn1b (dynactin subunit 1b)
- plxnb1b (plexin b1b)
- cntn2 (contactin 2)
- hecw2a (HECT, C2 and WW domain containing E3 ubiquitin protein ligase 2a)
- prdm14 (PR domain containing 14)
- asah1b (N-acylsphingosine amidohydrolase 1b)
- stim1a (stromal interaction molecule 1a)
- nkx6-2 (NK6 homeobox 2)
- dcc (DCC netrin 1 receptor)
- thsd7aa (thrombospondin, type I, domain containing 7Aa)
- serpine1 (serpin peptidase inhibitor, clade E (nexin, plasminogen activator inhibitor type 1), member 1)
- pnx (posterior neuron-specific homeobox)
- nckap1 (NCK-associated protein 1)
- gmppb (GDP-mannose pyrophosphorylase B)
- rest (RE1-silencing transcription factor)
- gars1 (glycyl-tRNA synthetase 1)
- gmds (GDP-mannose 4,6-dehydratase)
- reep1 (receptor accessory protein 1)
- myf6 (myogenic factor 6)
- prickle1b (prickle homolog 1b)
- vangl2 (VANGL planar cell polarity protein 2)
- igf1ra (insulin like growth factor 1a receptor)
- gan (gigaxonin)
- hnrnpr (heterogeneous nuclear ribonucleoprotein R)
